Organism: Drosophila melanogaster
Source: FlyBase phenotype annotations (phenotypic class, or the anatomical structure affected)

Genes whose perturbation gives this phenotype (4):
- Np (Notopleural): Np<P6> (embryonic stage) PMID:37872795
- pio (piopio): pio<17C> (embryonic stage) PMID:37872795; pio<5M> (embryonic stage) PMID:37872795
- Taldo (Transaldolase): tal<pri-3> (embryonic stage 16) PMID:26836303
- Blimp-1 (Blimp-1): Blimp-1<KG09531> (embryonic stage 16) PMID:26836303

Phenotype: chitin-based extracellular matrix
